# 2 iron, 2 sulfur cluster binding

Organism: Canis lupus familiaris
Source: Gene Ontology annotations
Aspect: molecular function
Evidence codes: IBA biological aspect of ancestor; IEA electronic annotation

Binding to a 2 iron, 2 sulfur (2Fe-2S) cluster; this cluster consists of two iron atoms, with two inorganic sulfur atoms found between the irons and acting as bridging ligands.

Genes annotated directly (5):
- ISCA1 (iron-sulfur cluster assembly 1): enables, IBA; IEA
- ISCA2 (iron-sulfur cluster assembly 2): enables, IBA; IEA
- A0A8I3NLQ4: enables, IBA
- ISCU (iron-sulfur cluster assembly enzyme): enables, IBA
- A0A8I3Q3N7: enables, IBA; IEA

Genes annotated directly: enables, IEA (13):
- A0A8I3PMH8
- A0A8I3S1H7
- AOX2 (aldehyde oxidase 2)
- AOX4 (aldehyde oxidase 4)
- BOLA2B (bolA family member 2B)
- CIAPIN1 (cytokine induced apoptosis inhibitor 1)
- CMAH (cytidine monophospho-N-acetylneuraminic acid hydroxylase)
- FDX1 (ferredoxin 1)
- FDX2 (ferredoxin 2)
- FXN (frataxin)
- SDHB (succinate dehydrogenase complex iron sulfur subunit B)
- UQCRFS1 (ubiquinol-cytochrome c reductase, Rieske iron-sulfur polypeptide 1)
- XDH (xanthine dehydrogenase)

Genes annotated directly: enables, IEA; IBA (5):
CISD3, A0A8I3MXI0, CISD1, RFESD, CISD2

Identifier: GO:0051537
Synonyms: 2 Fe 2 S cluster binding; 2 iron, 2 sulphur cluster binding; 2Fe-2S cluster binding; diiron disulfide cluster binding; diiron disulphide cluster binding; iron-sulfur cluster 2Fe-2S binding
Parent terms: is a iron-sulfur cluster binding
